# Pantoprazole Sodium

Organism: Homo sapiens
Source: DSigDB
Evidence: text mining of abstracts

Genes named with it (11):
- ABCG2 (ATP binding cassette subfamily G member 2 (JR blood group)): PMID 22344699, 22079145, 23749551, 23749551, 21787607, 24611483
- ATP4A (ATPase H+/K+ transporting subunit alpha): PMID 22463973, 20233195, 20685069, 20189198, 21477986, 23350047
- CDT1 (chromatin licensing and DNA replication factor 1): PMID 22079145, 23749551, 23749551, 24707867, 21787607, 20376628
- CYGB (cytoglobin): PMID 22418828, 20496811, 20235209, 21771377, 22611308, 23076661
- CYP2B6 (cytochrome P450 family 2 subfamily B member 6): PMID 21120554, 20972997, 21509344, 22313038, 22648560
- CYP2C8 (cytochrome P450 family 2 subfamily C member 8): PMID 20484619, 20223877, 21777277, 22418828, 19785625, 20306184
- HBB (hemoglobin subunit beta): PMID 22455511, 23386069, 22664584, 25093061, 24226727
- HLP (hyperkeratosis lenticularis perstans): PMID 20306184, 24023447, 23512128, 23350044, 22313038, 24550106
- IL6 (interleukin 6): PMID 24250536, 21400110, 21757452, 21722701, 23890358
- PAGR1 (PAXIP1 associated glutamate rich protein 1): PMID 22531114, 20332770, 24199010, 22904177, 21757452
- TNF (tumor necrosis factor): PMID 20484868, 21400110, 21400110, 23890358, 23173250, 23173250
